Potocki-Lupski syndrome
Homo sapiens, GenCC gene-disease validity submissions

Identifier: MONDO:0012574

Genes (1):
- RAI1 (retinoic acid induced 1): moderate (autosomal dominant, Ambry Genetics)
